Organism: Homo sapiens
Source: DGIdb

Targets (7):
- TOP1 (DNA topoisomerase I): DTC
- TAS2R10 (taste 2 receptor member 10): agonist; GuideToPharmacology
- SMAD3 (SMAD family member 3): DTC
- ATAD5 (ATPase family AAA domain containing 5): DTC
- ATXN2 (ataxin 2): DTC
- IDH1 (isocitrate dehydrogenase (NADP(+)) 1): DTC
- STAT3 (signal transducer and activator of transcription 3): DTC

Compound: CUCURBITACIN B
